# pentose metabolic process

Organism: Drosophila melanogaster
Source: Gene Ontology annotations
Aspect: biological process
Evidence codes: IBA biological aspect of ancestor

The chemical reactions and pathways involving a pentose, any monosaccharide with a chain of five carbon atoms in the molecule.

Genes annotated directly (1):
- CG11594 (uncharacterized protein): involved in, IBA

Further genes annotated to more specific terms (10):
CG13280, CG13369, CG17010, CG3534, CG3544, CG3597, CG3609, CG7322, Rpi, Uxs

Identifier: GO:0019321
Synonyms: pentose metabolism
Parent terms: is a monosaccharide metabolic process
Child terms with annotated genes: xylulose metabolic process (3); D-ribose metabolic process (3); pentose catabolic process (5); D-xylose metabolic process (6)
